Organism: Escherichia coli K-12 MG1655
Source: iModulonDB, dataset modulome
Method: independent component analysis of an RNA expression compendium
Expression variance explained: 0.12%

Member genes:
- intZ (b2442): CPZ-55 prophage; putative phage integrase IntZ [Replication, recombination and repair]
- yffL (b2443): CPZ-55 prophage; uncharacterized protein YffL
- yffQ (b2448): CPZ-55 prophage; uncharacterized protein YffQ
- yffR (b2449): CPZ-55 prophage; uncharacterized protein YffR
- yffS (b2450): CPZ-55 prophage; uncharacterized protein YffS

iModulon: CPZ-55 iModulon
Function: Unknown
Category: Unknown
